Organism: Homo sapiens
Source: Harmonizome dataset TISSUES Text-mining Tissue Protein Expression Evidence Scores
Set type: tissue
Association: protein-tissue associations from automated text-mining of biomedical literature
Measurement: association by text-mining

Genes (1209):
MYO7A, CDH23, ATOH1, GJB2, PCDH15, OTOF, POU4F3, SLC26A5, KCNQ4, MYO15A, TMC1, MYO6, ESPN, NTF3, WHRN, BDNF, SLC26A4, USH1C, TMC2, ATP2B2, TECTB, COCH, GJB6, KCNJ10, CLRN1,
TMIE, MYO1C, TMPRSS3, PTPRQ, VANGL2, PJVK, NOTCH1, TECTA, DNAH8, OTOG, NOX3, KCNMA1, KCNQ1, BARHL1, PLS1, KCNE1, RPS19, HHLA1, CHRNA9, HES5, FBXO2, CALB2, USH2A, NEUROG1, CHD7,
MYO1E, CALB1, GRXCR1, CRLF1, MCOLN3, GSDME, CASP3, OTOS, HMX3, POU3F4, CHRNA4, UBIAD1, PAX2, PDSS1, P2RX2, CALM3, CALM2, CALM1, MYO3A, BMP4, OTOP1, OSCAR, STRC, STRCP1, CTBP2,
OCM2, ADGRV1, SLC17A8, TRIOBP, JAG1, CHAT, PTPRR, DNTT, GDNF, SLC12A2, SYP, TMPRSS4, PVALB, ACHE, MYH15, NF2, SOX10, OCM, SOX2, OTOR, FOXI1, TPRN, GFI1, CALCA, CLDN14,
IGLL5, OTX1, ATP6V1B1, FGF10, GRIA4, MYH14, CEACAM16, NEUROD1, SLC25A16, ACP3, LOXHD1, GJB3, VEZT, JUN, OTOA, CABP4, CHRNA10, LHFPL5, HMX2, JAG2, TBC1D24, ACTG1, EPHB3, STT3A, COL11A2,
MYO1F, MARCHF7, TRPV4, COL4A5, SLC44A2, SOD2, GATA3, ATP6AP1, TRPA1, WDR1, POU4F1, COL11A2P1, ENTPD5, DLL1, EYA1, SLC1A3, FGFR3, MAPK8, FOS, SLITRK6, NGF, SFTPC, EYA4, EPHA4, NTF4,
PDZD7, FCHSD1, CAPN1, OTOL1, USH1G, CLIC5, HCN1, ATP6V0A4, FUT2, MSRB3, CSN3, DLX5, CRYM, SYBU, GRXCR2, GLB1, AQP2, CASP9, ATP2B1, BSND, DNAJC5B, HSPA4L, FZD3, FSCN1, NGFR,
NES, FTL, NTN1, PATE1, AQP6, AQP4, LFNG, FZD6, SLC12A1, PHTF1, HSPA4, OTX2, FTH1, PGRMC1, PDYN, RDX, SCNN1A, SMPX, ENDOG, ARTN, FGF20, AQP5, MGAM, AAAS, CELSR1,
ACTB, EIF4G2, BSN, GRIA1, PRICKLE2, EPS8, SDF4, HEY2, ISL1, DIAPH3, SLC17A7, GJB4, ILDR1, CABP2, KCNQ5, FGFR1, THRB, CPXM2, SHC4, TAC1, CLCNKB, HMX1, FGF1, AQP3, PRDM7,
TMC3, FGF2, TSPEAR, MYH9, SHH, NOS3, CDKN1B, FOXG1, ELMOD3, CIB2, SIX1, PTK7, KNCN, GAD2, LHFPL3, TXNRD2, DNER, VANGL1, MIR183, ELP1, PCDH11Y, HPN, BAX, PROX1, RIMBP2,
CCDC50, NR3C1, PCDH11X, DVL2, MIR96, PDZK1IP1, GJA1, MISP, AQP1, EFNB2, EFNA2, MYO1B, KCNQ2, DHX29, AIFM1, DECR1, GLS, TRPV1, NOXO1, KCNJ16, MYLK, TRPV5, HCN4, GUCY2C, MARVELD2,
LRIG3, NPR1, KCNA10, GPX1, HCN2, TH, MSX1, VAMP1, CASP8, GPX4, ALYREF, OTOP3, TRPC3, OTOP2, ELMOD1, SYT2, PAX3, POU4F2, GPX5, FGF3, GBX2, DONSON, RYK, IGF1, MECOM,
FGF8, GAP43, CAT, SLC7A14, DNM2, CNOT12, KCNK6, GLS2, SRRM4, FSCN2, KLF10, CLDN11, FXYD6, FRY, TRIM37, TFB1M, AP1B1, EMILIN2, OSBPL6, SKP1, NEFL, CLDN9, HEY1, FN1, EPB41,
COL4A4, FGFR2, RAB8B, NOG, CHST15, BLOC1S6, EZR, AQP7, PLBD1, GRIN2A, PFN4, SHC2, TRPV6, EPHB1, CEMIP, NOB1, TNC, MAP2, LRATD1, SLC25A14, DNAAF1, PSAP, ASIC2, ATP2B3, SYN1,
SUN1, AMER1, NOS1, SCN8A, HMOX1, EFS, SLC26A2, TIMM8A, GSC, PLS3, EMG1, SLC2A5, KCNQ3, COL4A3, EPHB2, ENTPD2, MITF, EML2, TMEM126A, KIF9, NCOA1, EMILIN1, PRPS1, SLC12A7, NRTN,
SPTBN5, KCNMB1, TYR, PANX2, TPM1, SLC26A6, SYT1, TBX1, AKT1, CYP26C1, MYO1H, P2RY2, MYO7B, DBH, PFN2, LRP2, PRKAR1A, CAST, TJP1, PFN1, EPS8L2, NPTXR, KCNA2, RBPJ, HMG20B,
ARSG, ANKRD22, ARHGAP12, FLT1, EDNRB, CLMP, NID1, AVP, KCNC1, COL11A1, ZNF239, ZNF233, CDH1, SOX21, WIPF2, HSF1, ERGIC2, PROK2, ALB, KIFBP, ANK1, NEFM, ELMOD2, GRIN2B, COL9A3,
TBL1X, CDHR2, PSPN, KCNE3, MKS1, INS, PRICKLE1, SFTPB, KCNAB1, NPS, CNTF, PITPNM1, CARD16, PANX1, ALG10B, UBE3B, CNGA4, ABR, DTNA, TGFB1, S1PR2, MCOLN2, P2RX4, ZNF664, MPZ,
CBLN1, ARL5B, WFIKKN1, S100A6, TMPRSS5, ADCY2, CDKN1C, NDP, ANO8, ODC1, MYO3B, GLUL, XPA, MSN, LMOD1, MYH1, CDKN2D, DUOX2, NEFH, ALPP, FIGNL1, SAT1, PACSIN1, TBL1Y, SLC25A25,
KCNJ12, TUBA1A, FZD7, CELSR2, SLC4A11, LAMA3, FGF16, ITGA8, POLG, CA2, ALPG, ALPL, OPA1, LGR5, HIF1A, CIDEB, COL2A1, ZAN, P2RX1, PITPNM3, ESR1, CRCP, COQ6, NKX2-1, PHEX,
PCNA, MNX1, PTCH1, ENO2, PITPNM2, SCAND2P, COL9A1, CAPNS1, CDC42, DUOX1, RYR1, SLC26A7, DVL1, AGPS, CHRNA1, TIMM8B, TOB1, ASIC1, TTYH1, RPIA, TP53, AVPR2, RASGEF1A, GFAP, NOTCH3,
PANX3, BCL2L1, CARD6, IARS1, S100A1, TUB, WFS1, SMAD5, TRPC7, EIF2AK3, DLX3, TBK1, ZNF185, SCRIB, LMX1A, XPC, CDH7, CLCNKA, SLC25A27, KCNA1, DNAJC5, EFNB1, GPX6, HOPX, AGO2,
SLC31A2, LGI2, CDH4, CELSR3, MRS2, TWF2, EVI5, A1BG, SCN10A, CEMIP2, ADAM23, RASGEF1B, GSR, TEKT2, EPHA7, TGOLN2, XIAP, TNFRSF1B, MYCL, GPSM2, G6PC1, NARS1, CFD, ADAM9, PKD2L1,
NPTX2, NPPA, EPB41L1, CYP26A1, SKA1, NUMB, IFT140, IFT52, CHRNG, CDH19, TGFB3, CACNA1F, DES, CDH20, TFF3, CABP5, CDHR1, NTS, NOTCH4, CDH2, ATP8B1, SLC7A5, NLRP2, FGD1, KIF3C,
SGK1, SYT4, HINT2, TBCE, GJC2, ADCY9, PRKG1, NINL, RIPOR2, KRT18, HOXB1, RAB15, PAK5, GFI1B, SSTR1, PKD1L3, LSS, ANXA5, BCLAF1, PRMT8, SNN, ATP8A2, ID3, P2RX7, DFFB,
ESR2, VASP, PCDH18, SLC26A3, CASP6, DACH1, CNGA3, UNC45A, NECTIN1, SEMA6A, PDCD5, ATP1A4, ALDH1A3, GSTT4, GSTT1, TRPV2, IFT172, FZD9, NEDD4L, COL3A1, GRIK1, SOBP, MAP4, DLX6, KCTD5,
CPLX3, RFC2, GSN, P2RX3, LRIG2, ID1, SPRY3, CAMK2B, KCTD12, GRM7, ERBB4, PDE9A, BTD, CNGA2, GSTM1, DICER1, HOXA1, FZD1, WNT7A, EDNRA, P2RY6, CALCB, TNF, TRPM1, PXK,
MAPT, LIG3, SCN3A, NR2F1, EHD4, HPCA, HOXB5, VAMP2, RGS9BP, KCNA5, ADAM22, MBD1, PYCR1, MBP, CGN, NCBP1, SYNJ2, ATP1B2, CASP14, GSTA4, ANO3, HES6, GRM1, GCLC, ESRRB,
RBP1, PROKR2, SCNN1G, SIK3, SLC12A6, SHROOM2, FRMD7, GYG1, HNF4A, CYTH1, ANOS1, ADAM28, MED13, TBX18, BTAF1, EFNB3, CAPRIN1, NGEF, CIB1, ARHGAP17, EDN3, CCDC62, HSPA1A, NRARP, WNT11,
SPTB, RIC3, SLC8A2, MDK, SRY, CRB3, ELANE, MAP3K9, PSMA3, DUSP9, DST, CAMK2G, NSF, PEF1, RIMS2, TAP1, BMP2, CARD10, BCL2, KCNK1, BMP8A, DACH2, GSTA3, SCN11A, POMC,
TRPC4, FGF19, LMO4, TRPM4, PDE6C, PSMC3IP, NLRP4, RAC3, RAC1, CRIP2, S100A5, OLFM1, MBNL2, ST3GAL5, FKBP8, SLC16A6, PTGFR, SPNS2, DDR1, TSPAN1, DLG3, GSDMA, CSMD1, EHD2, EFNA3,
KCNN2, MAP1S, CNGB1, FAT3, NPR3, ZNF222, PLEKHG4, KIF3A, CYBA, NMRK2, FZD2, IFT57, FCHSD2, SLC4A7, UNC45B, SLC22A2, SEMA6B, CLDN12, TAOK1, HES7, METTL13, PARD6B, KCNA6, DDOST, ENOX1,
TSPAN16, DNM3, RGS18, WNT5A, CEBPG, CASK, ODF2, FZD4, PRDX3, CPLX1, AXIN2, LMO3, CAPN2, GNB5, UBE2K, SNCB, SLC2A1, GJC3, PLCB1, KRT86, CYS1, CYP26B1, SIRT4, PROS2P, CLASP2,
CEP104, RND1, PDGFB, DDO, AGAP2, ATP8A1, KRT17, EPHA6, RBBP8, METRN, CLGN, P2RY1, GRIA2, COBL, GPR139, S100A3, FGF18, TRADD, GTF2IRD1, FASLG, OR4F29, NOP2, PDE8A, ATP1A1, ALDH1A2,
KCNB1, RSPO2, PCDH17, ARSA, SEMA6D, SLC12A3, SSTR2, IRF6, TJP2, PCDH7, PCDH9, DSC1, SORT1, CRP, OPRK1, ACER3, SLC44A1, PLCE1, SCGB1A1, MMRN1, HDAC2, PENK, MAP3K13, NTSR1, MPP3,
KLK3, INPP5A, FZR1, CACNA1H, MBTPS1, SLC19A2, PDLIM1, MEOX2, PRL, ERG, CREB1, NEDD4, ALDH18A1, NT5E, NHERF2, KCNK4, SPRY4, PNPT1, ANO6, PDE1C, KCNK10, MAP4K4, PDGFA, MRAP, FSTL1,
BTG3, HCN3, RIPK3, SMO, TGFBR3, SLC9A9, UBE2S, OR10R2, C1QB, RHO, SHB, LRSAM1, PLCD1, RAB3B, RBX1, KCNC2, FOXF1, MAP3K12, WNT2B, DSTN, MAP3K11, SMAD9, EPHA5, PRSS21, COQ9,
ASIC3, LAX1, TGFBR2, MGAT4C, DDX1, SLC9A6, MRI1, TSHB, TWIST2, SFTPD, PLAT, NDUFB11, LYZ, SMAD4, SAA1, HINT1, REN, ANGPT1, KL, KCNJ14, RET, S1PR5, NBAS, CUBN, BMPR1B,
DDX24, ERBB3, GRHL2, PYCARD, MMP16, SIX6, HMOX2, GTF2I, HSD11B2, LAMC2, RAB11B, LHX4, FAM3C, MMP9, REG1A, TNS2, CACNA1D, ESCO2, RYR3, EPHA1, PLLP, ARL2, ALG11, ELN, MAP1B,
MCOLN1, STARD13, PKHD1, CYLD, PDE10A, IL1R2, ARHGEF1, S100G, CASP7, KCNJ9, MEF2D, PGC, MEIS2, COL4A1, PRKCH, RDH10, RERE, ARNT2, ERC1, PCLO, SZRD1, INTS11, LMO1, UNC5C, SLC16A7,
RIMS1, SULT4A1, UNC5B, A4GALT, C4A, SYT7, FAT4, MED12, VAPA, CNMD, EEF1A1P6, BDP1, CD84, NQO2, AGR2, SLC38A1, GAS2, UNC13B, SIM1, ERF, TOMM20, SLC25A20, NCS1, MVD, LONP1,
ZIC1, KCNJ4, DGAT2L6, SETD2, TRPM8, SGK3, EPOR, LIM2, CLDN18, DLX1, SLC31A1, CHD4, IMMT, ELF3, EHD1, SALL1, FGA, AMHR2, EEF1A1, ARAF, OCLN, PPAN, WNK4, FLG, AK2,
ENTPD8, SNAI2, GRM8, CACNA1A, SSTR5, KCNK2, MAPRE2, PEG10, PIK3R1, NHERF1, KCNJ5, RIPK1, ANTXR2, SETD1A, SLC38A2, WNK1, RCVRN, HEXD, MEIS1, LGALS3BP, KLHL2, DCLK1, LSR, WNT3A, MT1A,
SNAI1, SLC18A3, PRDM16, GLI1, ATP2A3, CLEC2A, HEYL, DSC3, ID4, RPL13A, POLDIP3, TLK2, GFRA1, ARF1, GLI2, BIN1, TAB1, IGBP1, CTSL, HES1, GALP, ADRB1, KCNJ3, HBEGF, ARNT,
CAMK4, TRPV3, MCL1, PLP1, SLC1A1, SHF, SPTBN1, PHF12, SDHA, GREM2, GRIA3, KIF17, APOD, PCDH1, KIF3B, OR10T2, S1PR3, SPAG6, POSTN, SPRY1, KARS1, FGF5, CRABP1, TGFBR1, NCOR1,
CHGA, HAT1, LAMB2, MMP2, BHMT, TRPC1, SYPL1, DNAI1, HSD17B2, UBC, USP9X, POU1F1, TPSG1, HYLS1, CAMLG, H2AX, ICAM1, FMN1, PAX8, LMO2, GRIP1, LHX3, SNCG, RARG, TRIM33,
DCT, SQLE, KLF7, RPS27A, SCNN1B, DLG1, ATP2A2, ATP11A, APPL1, S100A4, TNFRSF1A, SELENOM, SOX5, KCNJ8, ALDH1A1, SIRT6, TMEM11, MAPKAPK2, MYC, BBS4, RB1, TMPRSS15, BMP7, MYO5A, SIGLEC10,
ACOT7, CACNA1G, SEC24B, MON1A, SDSL, PCDH8, DIO3, SOX3, PAX5, CLDN7, FHL1, PPP1R12A, GPANK1, VSX1, DHCR7, PODN, ETFA, DLK1, UGDH, CENPV, SMARCC2, CLCN5, TRPC5, LRRC4C, SYNJ1,
DIO2, SSTR3, ZEB2, BTC, MBNL1, EPB41L2, UBB, GNAT2, SNX9

Gene set: vestibular system
The organ of the inner ear containing several three semicircular ducts at right angles to one another, helps keep the body balanced. (BRENDA Tissue and Enzyme Source Ontology, BTO_0003381)
